Transcription factor: FOSB (FosB proto-oncogene, AP-1 transcription factor subunit)
Species: Homo sapiens
Database: ChEA3 tissue library, retina
Content: genes co-expressed with the factor in samples of this tissue

Co-expressed genes (300):
KCP GARIN4 EGR1 RP11-18O11.2 RP11-144C9.1 AC023274.4 TTLL6 GGT8P UBE2V1P3 RP11-309L24.4 HMGB3P31 RP11-432M24.4 ADA AC027612.4 CTD-3233P19.7 RP11-490D19.11 RP11-843B15.3 RP11-511B7.1 NIPAL4 RP11-96F8.1 RP11-779O18.2 KRT32 FER1L4 RP11-803A13.1 DRGX
LMNTD2 RPEP6 RP11-131M6.3 KRT38 IGFL1 AC026954.6 CTB-113I20.1 PIP5K1P2 RP11-157J24.1 JUN OR10AC1 IER2 PRELID3BP3 RP11-16O13.1 RP11-97N10.1 RP11-340E6.1 TIMP2 AC128677.3 GRN KRTAP4-9 MROH2A RP11-589M4.2 RP11-435I10.3 CTSH RHOT1P1
KRT43P RP11-455B2.9 FTLP16 LILRP1 FEM1AP2 SCGB1D5P DOCK2 PNLIPRP3 HRK SPACA1 CYCSP6 RP4-631H13.6 RP11-125A15.3 FOS SCGB1A1 UGT1A8 ACTG1P13 RP11-359P18.1 SAP30 LPIN3 ACCS PCDH20 EVC RPS12P18 RP11-411B10.5
AF001550.9 RP11-857B24.3 BIN2P2 NPBWR1 TBC1D3P7 RP11-583F2.6 MELTF CAPN5 IGKV2D-40 CEACAMP5 AMTN IGKV2-40 PSG4 CALCOCO2 NPTXR KLF10 LAMA4 SNX18P10 PLPP1 TGFBI CAP2 RARRES2P1 IL12A SDR16C6P RP11-294J22.5
RP11-434D2.10 NEIL1 RGS11 PGGHG SMR3B CTD-2545M3.6 MRPS17P9 FOLR3 UBE2U RHOB MNMIP1 PSG3 RP11-19P22.10 NAT2 MS4A3 KRT33A ZFP36 RP3-412A9.15 ERVMER34-1 CYP4F36P MTATP6P11 RP11-65J3.6 MMP24OS PNPLA7 ACBD4
PPP1R15A PITPNM3 AC006483.5 PLGLA RP11-927P21.8 ECHDC2 ITLN2 KRT37 SGSH DDX43 LYARP1 SNRPCP13 RP11-460E7.8 CYP1A1 MOSPD1 AC018696.1 RP11-100G15.7 PLEKHM1P1 TMCO2 TGM6 DEFB109D EPOR PLCD3 CTC-398G3.6 RPLP0P7
JPH2 CD177P1 AC005077.14 PLEKHG4 PKD1L2 RP11-66C24.1 HMGB3P10 OR2A5 TMED3 MMP25 CAPN6 AC011380.8 KANK2 RP4-789D17.4 KRT35 CD33 AC007562.1 MAP3K14 ERAP2 OSBPL7 TCTN1 PROS1 TP53TG3D CYP1D1P RP1-258N20.3
GADD45B SLIT3 POLR1D OXTR GS1-164F24.1 WDR64 USP32P1 ASIC5 BX842568.4 SLC25A35 BPIFB1 LELP1 DNAJC22 SMG9 RNASE4 BNIP3P23 RIDA CD68 RP1-15D7.1 RP11-119D9.4 SUMF1 EIF4EP1 GALNT12 GOLGA8J NUPR1
PRCP CTB-47B8.1 P2RX4 RP11-168J18.6 MRNIP UBQLNL SHFL PSAT1P2 KRT20 CYP4A22 SMCP MTCO2P25 SLC12A8 SMAD6 RP6-127F18.2 IL15 DUSP23 RGL3 RIPPLY3 PGC INKA2 TBC1D3JP SCPEP1 EPSTI1 SLC66A1LP
RPSAP44 TRIM56 ITGA1 CYP24A1 ZDHHC24 EP400P1 TDO2 LDAF1 TXK RP11-347C12.3 PMM2 BTBD19 DNAJC10 UPK1A WHRN NPIPB3 NADSYN1 SLC27A1 AC003958.6 CFAP73 PLEKHM1 GNAI2P1 GOLGA6L16P OR7A17 CH17-212P11.4
TLDC2 AMH GAB3 FBXW11P1 JUNB SRP68P3 MTND5P33 ULK4P2 CYBC1 ARMC10 KAT2A MLIP SPATA31D1 MTND2P19 GNPTG MTND2P13 CHIT1 REG4 RP11-927P21.5 CRIPAK CLN8 FGF22 ITGAD CATSPERG MAFIP
KIR3DL2 GSTM2 TRIM22 MTCYBP31 RP11-361M10.3 SP100 PLA2G15 RP11-574M7.1 RP1-180M12.1 WTIP CCDC144NL MTATP6P16 OR4A49P LY9 MUC7 PIM1 TMEM150B NUDT9 OR2A9P PTGR1 LL0XNC01-105G4.3 RP11-104H15.12 RAET1M RP11-223J6.1 MUC4
